Organism: Rattus norvegicus
Source: miEAA, GO Annotations indirect mature

microRNAs (5):
rno-miR-181a-5p, rno-miR-30a-5p, rno-miR-34a-5p, rno-miR-30b-5p, rno-miR-30c-5p

microRNA set: regulation of cell cycle G2/M phase transition (GO:1902749)
